Disease: pseudoachondroplasia
Species: Rattus norvegicus
Database: Rat Genome Database disease ontology annotations
Description: An osteochondrodysplasia that has material basis in mutations in the COMP gene which results in short limb dwarfism.
Identifier: DOID:0080047
Synonyms: PSACH; pseudoachondroplastic dysplasia; pseudoachondroplastic spondyloepiphyseal dysplasia; pseudoachondroplastic spondyloepiphyseal dysplasia syndrome
Parent terms: is a autosomal dominant disease; is a osteochondrodysplasia; is a achondroplasia
Evidence codes: ISO sequence orthology; ISS sequence or structural similarity

Genes annotated directly (2):
- Comp (cartilage oligomeric matrix protein): ISO from OMIM; ISO from ClinVar PMID:10405447; ISO from CTD PMID:7670471; 1 more
- Matn3 (matrilin 3): ISO from ClinVar PMID:25741868
